GO0048489 synaptic vesicle transport
Mus musculus, miEAA, miRWalk GO mature

microRNAs (15):
- mmu-let-7b-5p
- mmu-miR-149-5p
- mmu-miR-15a-5p
- mmu-miR-17-5p
- mmu-miR-19b-3p
- mmu-miR-200a-3p
- mmu-miR-223-3p
- mmu-miR-26a-5p
- mmu-miR-297a-5p
- mmu-miR-301b-3p
- mmu-miR-324-3p
- mmu-miR-340-5p
- mmu-miR-34b-5p
- mmu-miR-758-3p
- mmu-miR-9-5p
